Organism: Homo sapiens
Source: GenCC gene-disease validity submissions

Genes (1):
- MASP2 (MBL associated serine protease 2): strong (autosomal recessive, Laboratory for Molecular Medicine); limited (autosomal recessive, PanelApp Australia) PMID:12904520; supportive (autosomal recessive, Orphanet) PMID:12904520

Disease: immunodeficiency due to MASP-2 deficiency
Identifier: MONDO:0013423
